Organism: Homo sapiens
Source: Enrichr library Rare Diseases AutoRIF ARCHS4 Predictions
Set type: genes associated with a disease
Resource: https://amp.pharm.mssm.edu/geneshot/

Genes (200):
CTIF, SLC16A3, RAB5C, AEBP1, SEPTIN9, RAPGEF1, PRRX1, MYL9, VIM, GREM1, PLEKHM2, CAPNS1, LAMP1, MFGE8, LAMB2, POFUT2, LMNA, FN1, SYDE1, TFE3, LOXL2, KIRREL1, GNS, AHRR, CTSB,
COL5A2, PDGFRB, MMP14, ACTN1, ITGA11, DDR2, GRINA, TBC1D2, FBLN2, BMP1, COL5A1, NEK6, SSC5D, CRTAP, MXRA5, ANXA11, CD151, MYO9B, PXDC1, ZC3H7B, NAGLU, ARHGEF17, PLOD1, CTSZ, GNAI2,
LOX, SDF4, INPPL1, SLC12A4, PTK7, PODN, EHD2, IGFBP6, CDC42BPB, MAN2B1, TNS3, SMPD1, C1R, WNT5B, TIMP2, ELN, FLNA, VASN, RRBP1, ZYX, SLIT3, COL1A2, PCOLCE, EVC, MAPKAPK2,
RAB35, NBL1, LTBP2, LAMC1, LRP10, SLC39A7, SLC39A13, COL16A1, MGAT1, NUCB1, ADAMTS2, COL4A2, METRNL, SH3PXD2A, MYOF, PNPLA6, LOXL1, CREB3L1, ADAM33, SZRD1, COL3A1, MYH9, MARVELD1, TSPAN4, FSTL1,
CYTH3, GPC1, COL1A1, PLXND1, HTRA1, SERPINH1, ADGRA2, GAA, PRRX2, RRAS, TMEM119, TRAM2, PSAP, ABL1, PIP5K1C, LASP1, ITGB5, CEMIP, HEXB, FKBP10, LAMA4, DAPK3, RCN3, LRP1, PLXNB2,
SCAF1, ENG, PDCD1LG2, ANXA6, GAS6, PNPLA2, COL12A1, MVP, GRN, NDST1, CYB5R3, CSPG4, SEC61A1, IGFBP4, CCDC80, SORBS3, CTSD, MMP2, NIBAN2, NID1, CHPF2, ADAM9, OLFML2B, RECK, CAVIN1,
TLN1, CNOT12, MRGPRF, PARVA, ECM1, CD248, THBS2, EFEMP2, CHPF, SLC15A3, TBC1D9B, CKAP4, FBLN5, MYO1C, TMEM127, SLC38A10, COL6A1, COPZ2, ANGPTL2, ARHGAP31, MXRA8, KANK2, NFE2L1, CLMP, EMILIN1,
PXDN, CLCN7, COL6A2, TWIST2, TGFBI, MRC2, PLOD3, FBN1, PCDHGA12, RNH1, HEG1, TTYH3, SPARC, COL6A3, SELENON, EVA1B, WDR1, TAGLN, TBC1D2B, CD81, TPM4, ZNF469, HDLBP, LGALS1, PLEKHO2

Gene list: Hyperostosis cortical infantile
